Arrhythmia
Homo sapiens, miEAA, HMDD precursor

microRNAs (9):
- hsa-mir-144
- hsa-mir-133a-2
- hsa-mir-494
- hsa-mir-133a-1
- hsa-mir-1-2
- hsa-mir-1-1
- hsa-mir-3144
- hsa-mir-185
- hsa-mir-145
